Organism: Homo sapiens
Source: DisGeNET, all sources
Class: Anatomical Abnormality

Score 0.1 to 0.3 (12):
- GLI3 (GLI family zinc finger 3)
- OFD1 (OFD1 centriole and centriolar satellite protein)
- EFTUD2 (elongation factor Tu GTP binding domain containing 2)
- IFT140 (intraflagellar transport 140)
- CD96 (CD96 molecule)
- TCTN3 (tectonic family member 3)
- DYNC2LI1 (dynein cytoplasmic 2 light intermediate chain 1)
- IFT57 (intraflagellar transport 57)
- KLHL7 (kelch like family member 7)
- CPLANE1 (ciliogenesis and planar polarity effector complex subunit 1)
- DDX59 (DEAD-box helicase 59)
- ASXL1 (ASXL transcriptional regulator 1)

Disease: Accessory oral frenulum
UMLS: C4021814
